Organism: Mus musculus
Source: MSigDB 2026.2.Mm, GO biological process

Members (9):
- Plpp6 (phospholipid phosphatase 6)
- Cyp26a1 (cytochrome P450, family 26, subfamily a, polypeptide 1)
- Bco1 (beta-carotene oxygenase 1)
- Cyp26b1 (cytochrome P450, family 26, subfamily b, polypeptide 1)
- Srd5a3 (steroid 5 alpha-reductase 3)
- Cyp2w1 (cytochrome P450, family 2, subfamily w, polypeptide 1)
- Amacr (alpha-methylacyl-CoA racemase)
- Bco2 (beta-carotene oxygenase 2)
- Cyp26c1 (cytochrome P450, family 26, subfamily c, polypeptide 1)

Gene list: GOBP_ISOPRENOID_CATABOLIC_PROCESS
isoprenoid catabolic process
Exact source: GO:0008300
